Organism: Homo sapiens
Source: Harmonizome dataset GeneRIF Biological Term Annotations
Set type: biological term
Association: gene-biological term associations from literature-supported statements describing functions of genes
Measurement: association by literature curation

Genes (7):
AZIN1, ESR1, HIF1A, OAZ1, OAZ2, OAZ3, ODC1

Gene list: antizyme
